TPP2 (Homo sapiens): relations recorded in MSigDB transcription factor motif sets

TPP2 has its expression controlled by ELF2; ETS1; ETS2; FOXA1; FOXF2; HNF1A; MEF2A; MYB; SP1; ZBTB14.